HP_INTERRUPTED_AORTIC_ARCH
Homo sapiens, MSigDB 2026.2.Hs, Human Phenotype Ontology

Interrupted aortic arch. Non-continuity of the arch of aorta with an atretic point or absent segment. [HPO_CONTRIBUTOR:DDD_dbrown]

Exact source: HP:0011611

Members (23):
CHD7, DGCR2, DGCR6, DGCR8, DIS3L2, ESS2, FGFR1, FOXF1, FRYL, GATA6, KDM6A, KDM6B, KMT2D, KRAS, MMP21, MYCN, MYRF, PLXND1, SEMA3E, SMG9, SUCLG1, TBX1, TMEM260
